Organism: Homo sapiens
Source: miEAA, miRWalk GO mature

microRNAs (9):
- hsa-let-7d
- hsa-miR-1-3p
- hsa-miR-107
- hsa-miR-153-3p
- hsa-miR-181a-5p
- hsa-miR-205-5p
- hsa-miR-26b-5p
- hsa-miR-335-5p
- hsa-miR-7-5p

microRNA set: GO0040012 regulation of locomotion
